Organism: Homo sapiens
Source: Human Phenotype Ontology gene annotations

Genes with this phenotype in their diseases (11):
- ALOX12B (arachidonate 12-lipoxygenase, 12R type): Lamellar ichthyosis (ORPHA:313, very frequent)
- SDR9C7 (short chain dehydrogenase/reductase family 9C member 7): Lamellar ichthyosis (ORPHA:313, very frequent)
- NIPAL4 (NIPA like domain containing 4): Lamellar ichthyosis (ORPHA:313, very frequent)
- LIPN (lipase family member N): Lamellar ichthyosis (ORPHA:313, very frequent)
- SPINK5 (serine peptidase inhibitor Kazal type 5): Netherton syndrome (OMIM:256500, 1/1)
- SULT2B1 (sulfotransferase family 2B member 1): Lamellar ichthyosis (ORPHA:313, very frequent)
- ALOXE3 (arachidonate epidermal lipoxygenase 3): Lamellar ichthyosis (ORPHA:313, very frequent)
- ABCA12 (ATP binding cassette subfamily A member 12): Lamellar ichthyosis (ORPHA:313, very frequent)
- CYP4F22 (cytochrome P450 family 4 subfamily F member 22): Lamellar ichthyosis (ORPHA:313, very frequent)
- ASPRV1 (aspartic peptidase retroviral like 1): Lamellar ichthyosis (ORPHA:313, very frequent)
- TGM1 (transglutaminase 1): Lamellar ichthyosis (ORPHA:313, very frequent)

Phenotype: Eyebrow scaling skin
Loss of the outer layer of the epidermis in the area of the eyebrow in large, scale-like flakes.
Identifier: HP:0025813
Synonyms: Scales on eyebrows
Parent terms: is a Scaling skin
